Organism: Drosophila melanogaster
Source: FlyEnrichr library GO Biological Process GeneRIF
Set type: genes linked to the term through PubMed papers that mention both

Genes (13):
bchs, Buffy, Fer2, foxo, gl, hid, mir-bft, N, porin, rpr, sra, mTor, wg

Gene list: regulation of neuron death (GO:1901214)
